proteasome storage granule
Candida albicans SC5314, Gene Ontology annotations

An aggregation of proteasome core protease (CP) and regulatory particle (RP) complexes that localizes in the cytoplasm as dot-like structures when cells are in a quiescent state.

Identifier: GO:0034515
Parent terms: is a intracellular membraneless organelle; part of cytoplasm
Aspect: cellular component
Evidence codes: IBA biological aspect of ancestor

Genes annotated directly (2):
- RPN1 (proteasome regulatory particle base subunit): is active in, IBA
- RPN2 (proteasome regulatory particle base subunit): is active in, IBA
